lipid binding (GO:0008289)
Rattus norvegicus, miEAA, GO Annotations indirect mature

microRNAs (6):
- rno-miR-125a-3p
- rno-miR-125a-5p
- rno-miR-128-3p
- rno-miR-146a-5p
- rno-miR-27a-3p
- rno-miR-455-5p
